positive regulation of neuron death (GO:1901216)
Rattus norvegicus, miEAA, GO Annotations indirect mature

microRNAs (7):
rno-miR-150-5p, rno-miR-195-5p, rno-miR-199a-5p, rno-miR-290, rno-miR-342-3p, rno-miR-7a-5p, rno-miR-7b
